HMG20B (high mobility group 20B)
Homo sapiens, ChEA3, Enrichr query co-occurrence library

Content: the 300 genes that most often appear with the factor in gene lists submitted for enrichment analysis

Co-occurring genes (299):
NCOA3, BHLHE40, HOOK2, CDKN1A, DDIT4, EGR1, LRIG1, ITM2C, PXDN, DNPEP, JUN, DDOST, HSPB1, FOS, GADD45B, CTDSP2, EPRS1, PRKCSH, GRN, AURKB, CCND1, PRNP, FANCA, CDC20, DDR2,
PKN1, APOE, GATD3, IER3, CELSR1, CSRP1, GNAI2, ZFP36, ID3, INSIG1, HOOK1, MYC, TRAF3, GNAS, MRPS12, EFNA2, JUNB, LMNA, POLR1B, ALDOA, CSTB, TCF7L1, S100A9, HMOX1, ZFP36L1,
CIRBP, GAPDH, PFKL, TSC22D3, NT5DC2, SLC75A1, GPX4, SOAT2, GDF15, SOX4, LGALS1, TXNIP, SQSTM1, TIMP2, CEBPD, MLF2, STAT1, ALDOC, PHGDH, SLC18A1, FLNB, CKB, PDPK1, POLR1G, VIM,
PLK1, DDR1, TSPAN4, S100A4, MFSD12, MVP, NPDC1, CXCR4, JUND, MKNK2, FASN, ACTN1, ZMIZ1, CTSD, NFKBIA, TOP2A, ITGB5, DNMT1, CEBPA, PARP1, E2F2, TAGLN2, ICAM1, APP, GADD45A,
PKM, PSMB10, MTHFD2, TPM1, RGS2, SREBF1, PDLIM1, CHEK2, DNAJB1, LGALS3BP, MYBL2, ACTB, MFGE8, DUSP6, FSCN1, PITRM1, MRPL41, ATP5F1D, SOCS2, CTSL, PTPRF, MLEC, NRIP1, SMC4, TXNRD1,
MYH9, AHNAK, CDC25B, PIN1, BSG, JUP, ID2, S100A6, EEF2, PTBP1, GSN, TSC22D1, RHOC, H2BC21, RAP1GAP, MTCH1, MAPKAPK3, EHD1, INF2, SMAD3, SGK1, CD44, MT2A, NCLN, RAI14,
FTH1, FDFT1, HES6, CEBPB, RPS5, HIF1A, LGMN, TRIB1, CDK2, ID1, CXXC5, KIF20A, NOTCH1, XBP1P1, CRELD2, KHSRP, PFN1, MRPS7, RHOB, HSPA1A, TUBB4B, NFIC, CRIP2, PLIN3, IFITM3,
EIF4EBP1, HMGA1, PLEC, CORO1A, FHL2, NUSAP1, MARCKSL1, STUB1, GLRX, CALM3, SPARC, LY6E, TRIB3, GNA11, CCNA2, LDLR, NDUFS7, RAB31, S100A13, NCOR2, TUBB2A, MAT2A, HSPA8, H2BC12, ENO1,
AARS1, ARID5B, MAP2K2, CYTH1, MCM3, ATP1B1, MYL9, KDM5B, NR2F6, BAMBI, CAPN1, PPDPF, PPY, FKBP4, SERPINH1, RPS6KA1, CLSTN1, DUSP4, ABCB1, SCAND1, PDLIM7, MAPKAPK2, SHC1, PLEKHJ1, RFC2,
CDK4, ARHGDIA, CCND3, HADH, MBOAT7, CITED2, PRKCD, VGLL4, NDRG1, MAN2B1, ERBB3, GMNN, TSPO, PTMS, H2AX, PIP5K1C, VDAC1, BIRC5, RALGDS, ELOVL6, EMP3, ANXA2, FYN, SORBS3, EIF4G1,
CD9, PYGL, DCXR, ST3GAL5, HPCAL1, KLF6, ARL4C, CREG1, NHERF1, PTMA, COPS7A, AP2S1, IRF1, LRP10, AKAP8L, HMGCS1, DUSP12, RAC2, PTPN1, TIPARP, LRPAP1, TLE5, TMED10, MTA1, BTBD2,
AKT1, NAPSA, ECH1, NEURL1, PLXNB2, BTG2, IQGAP1, P4HB, PPIC, ATF3, SLC1A4, GNA15, FN1, RALB, RABAC1, PGLS, HTRA1, CALR, SMARCA4, ABL1, GNPDA1, HMGCR, CFL1, POLR2I
